SEZ6L2 (Homo sapiens): relations recorded in curated interaction databases

SEZ6L2 interacts with ALDH3B1 (BioGRID) [PMID 33961781]; B3GALT4 (BioGRID) [PMID 33961781]; CBLN4 (BioGRID) [PMID 33961781]; CD200R1 (BioGRID) [PMID 33961781]; CDHR4 (BioGRID) [PMID 33961781]; CFC1 (BioGRID) [PMID 33961781]; CST6 (BioGRID) [PMID 33961781]; ETV5 (IntAct/BioGRID) [PMID 21988832]; FBXO2 (BioGRID) [PMID 33961781]; FCGRT (BioGRID) [PMID 33961781]; FCN1 (IntAct/BioGRID) [PMID 26186194, 28514442, 33961781]; FOXA1 (IntAct/BioGRID) [PMID 21988832]; FZD7 (BioGRID) [PMID 33961781]; IL1R2 (IntAct/BioGRID) [PMID 28514442, 33961781]; LGALS1 (BioGRID) [PMID 33961781]; LGALS3 (BioGRID) [PMID 33961781]; LGALS8 (IntAct/BioGRID) [PMID 26186194, 28514442, 33961781]; LGALS9 (BioGRID) [PMID 33961781]; LRRN4CL (BioGRID) [PMID 33961781]; MICA (BioGRID) [PMID 33961781]; MTDH (BioGRID) [PMID 22199357]; NTRK1 (BioGRID) [PMID 25921289]; NXPH2 (BioGRID) [PMID 33961781]; OASL (IntAct/BioGRID) [PMID 21988832]; PICK1 (BioGRID) [PMID 33961781].
SEZ6L2 interacts with PRELP (BioGRID) [PMID 33961781]; RAMP3 (BioGRID) [PMID 33961781]; RBM39 (BioGRID) [PMID 28302793]; SDF2L1 (BioGRID) [PMID 33961781]; SERPINA12 (IntAct/BioGRID) [PMID 28514442, 33961781]; SFTPC (BioGRID) [PMID 33961781]; SIRPD (BioGRID) [PMID 33961781]; TAFA1 (BioGRID) [PMID 33961781]; TAFA4 (IntAct/BioGRID) [PMID 28514442, 33961781]; TGOLN2 (BioGRID) [PMID 35696571]; TK1 (IntAct/BioGRID) [PMID 21988832]; TMPRSS13 (BioGRID) [PMID 33961781]; TOX3 (BioGRID) [PMID 32296183]; TRIM67 (BioGRID) [PMID 36215168]; UNG (IntAct/BioGRID) [PMID 21988832]; VSIG4 (BioGRID) [PMID 33961781].